Organism: Mus musculus
Source: miEAA, GO Annotations indirect mature

microRNAs (19):
mmu-miR-181b-5p, mmu-miR-698-3p, mmu-miR-466f-3p, mmu-miR-34b-5p, mmu-miR-1896, mmu-miR-15a-5p, mmu-miR-223-3p, mmu-miR-466q, mmu-miR-34b-3p, mmu-miR-669c-3p, mmu-miR-425-5p, mmu-miR-374c-5p, mmu-miR-30e-5p, mmu-miR-467f, mmu-miR-703, mmu-miR-301b-3p, mmu-miR-369-3p, mmu-miR-466i-3p, mmu-miR-26a-5p

microRNA set: post-translational protein targeting to membrane, translocation (GO:0031204)
